Organism: Caenorhabditis elegans
Source: Alliance of Genome Resources disease annotations
Evidence codes: IEA electronic annotation

Associated genes (3):
- mks-3 (Meckelin): implicated via orthology, IEA based on TMEM67 (Hsa)
- mks-5 (Protein fantom): implicated via orthology, IEA based on RPGRIP1L (Hsa)
- mks-6 (C2 domain-containing protein): implicated via orthology, IEA based on CC2D2A (Hsa)

Disease: COACH syndrome
A syndrome characterized by autosomal recessive inheritance of cerebellar vermis hypo/aplasia, oligophrenia, ataxia, ocular coloboma, and hepatic fibrosis that has material basis in homozygous or compound heterozygous mutation in one of 3 genes (TMEM67, CC2D2A, RPGRIP1L).
Identifier: DOID:0111589
Synonyms: cerebellar vermis hypo-aplasia, oligophrenia, ataxia congenital, coloboma, and hepatic fibrosis; cerebellar vermis hypo-aplasia, oligophrenia, congenital ataxia, ocular coloboma, and hepatic fibrosis; Gentile syndrome; Joubert syndrome with congenital hepatic fibrosis; Joubert syndrome with hepatic defect; JS-H
Parent terms: is a autosomal recessive disease; is a coloboma; is a cholestasis; is a syndrome; is a liver disease; is a Ataxia; is a Multiple Abnormalities
